microRNA set: regulation of AMPA glutamate receptor clustering (GO:1904717)
Species: Homo sapiens
Database: miEAA, GO Annotations indirect mature

microRNAs (70):
- hsa-miR-6889-5p
- hsa-miR-4779
- hsa-miR-6825-5p
- hsa-miR-499b-5p
- hsa-miR-3150a-3p
- hsa-miR-9500
- hsa-miR-6731-3p
- hsa-miR-205-5p
- hsa-miR-873-5p
- hsa-miR-4747-5p
- hsa-miR-194-3p
- hsa-miR-6826-3p
- hsa-miR-4723-3p
- hsa-miR-3183
- hsa-miR-6841-3p
- hsa-miR-491-5p
- hsa-miR-6741-3p
- hsa-miR-3928-3p
- hsa-miR-4287
- hsa-miR-6502-5p
- hsa-miR-5193
- hsa-miR-7847-3p
- hsa-miR-6777-5p
- hsa-miR-1298-5p
- hsa-miR-6851-5p
- hsa-miR-4722-5p
- hsa-miR-766-5p
- hsa-miR-3680-5p
- hsa-miR-6867-3p
- hsa-miR-1301-5p
- hsa-miR-8085
- hsa-miR-4708-5p
- hsa-miR-3689d
- hsa-miR-4683
- hsa-miR-26a-1-3p
- hsa-miR-92a-2-5p
- hsa-miR-6769b-3p
- hsa-miR-892c-5p
- hsa-miR-7113-3p
- hsa-miR-2278
- hsa-miR-506-5p
- hsa-miR-7110-3p
- hsa-miR-6887-3p
- hsa-miR-7106-5p
- hsa-miR-6731-5p
- hsa-miR-5196-5p
- hsa-miR-1270
- hsa-miR-6134
- hsa-miR-1249-5p
- hsa-miR-2276-5p
- hsa-miR-6763-5p
- hsa-miR-4469
- hsa-miR-1286
- hsa-miR-620
- hsa-miR-6797-5p
- hsa-miR-5693
- hsa-miR-4778-3p
- hsa-miR-1343-5p
- hsa-miR-939-5p
- hsa-miR-3175
- hsa-miR-502-5p
- hsa-miR-6749-3p
- hsa-miR-3665
- hsa-miR-6892-3p
- hsa-miR-26a-2-3p
- hsa-miR-4685-3p
- hsa-miR-6795-3p
- hsa-miR-6875-3p
- hsa-miR-4494
- hsa-miR-1915-5p
